# ZNF280C (zinc finger protein 280C)

Organism: Homo sapiens
Source: ChEA3 tissue library, retina
Content: genes co-expressed with the factor in samples of this tissue

Co-expressed genes (300):
RBM41, SCML2, LL22NC03-80A10.6, FAM217B, PHF6, MED1, HMGXB4, SCAF4, SMC1A, ZNF749, ZNF507, C21orf91, ZNF730, LTN1, ZNF878, SSH2, SPIN4, ZNF682, BRWD3, THOC2, CCDC117, RALGAPB, JADE3, ZNF551, TAF4,
C18orf54, ZBED4, PAXBP1, ZNF845, PRR14L, ZNF738, ZNF69, MCM8, VN1R83P, DCC, NUP50, ADNP, RP11-420K14.6, ZNF45, DOCK11, PIGA, NFATC2IP, ZNF587, CHAMP1, ZNF137P, DONSON, ZNF887P, RP11-15H20.8, TTI1, ZNF846,
RNF24, CASK, RPL23AP81, ZNF841, GSK3B, TNRC6A, YWHAE, ELAVL1, ZNF833P, TOP2A, PITPNB, DYNC1LI2, ZNF20, ENOX2, RBMX, R3HDM1, IRGQ, SS18L1, MED14, NCBP3, ONECUT2, RP11-403E24.1, OGT, ZNF530, WSB1,
UBE2Q2P2, TGIF2, LIPI, ESF1, CTD-2561J22.3, ZNF711, BNIP3P27, GK, YWHAZ, SON, VAPB, NUP62CL, LRRC37A4P, METTL4, LRCH2, IGF2BP1, EHBP1, ZNF550, ZNF260, GABPA, UPF3B, SRRM1, LL0XNC01-116E7.1, SS18, INTS6L,
RP11-420K14.3, RBL1, YIPF6, CSNK2A1, ZCCHC14, CCP110, DDX52, CTC-325H20.7, ZNF443, XXBAC-B562F10.11, GREB1L, GOLGA6L9, ZNF610, PKNOX1, RBM39, CASP2, STRN, TOP1, AC109631.1, HNRNPA3, ARPP19, MMGT1, CRKL, ZNF286A, CCNI,
ZNF587B, RIBC2, TMEM170A, CD24, DDX5, ZNF708, ATAD5, MEX3B, RP11-255H23.2, GRK3, NUDT11, TAOK1, ATP7A, TTC28, RADX, FANCB, BNIP3P26, IGLV5-52, CARD8, ZNF417, BRCC3, TSLIG3B, BRIP1, ZC4H2, HDX,
DCX, RP11-242D8.2, RAB11FIP1P1, DACH2, C21orf58, ATRX, DCAF7, RGL4, NONO, ZIK1, DPY19L3, ZFP30, CNOT1, HIC2, RP6-24A23.6, CBL, CHRFAM7A, TMSB4XP6, RP11-57G22.1, DSN1, ZNF778, POLG2, XKR7, RPRD1B, MIS12,
RP11-420K14.2, SMIM17, ZNF154, BLM, SETD4, TMSB15B, SMAD4, SRSF1, STARD4, YPEL1, MAP4K4, ZC3H12B, RIMOC1, ZNF182, PROSER1, SOS1, SKA2, NUDT21, SRSF6, MTND6P21, SRRD, SLX4IP, EP300, ZNF256, ZNF75D,
RAB40A, ZNF160, MMD, IRS4, PAFAH1B1, MTCL2, WASF1, ZIC3, ZNF146, RAB31, PAK2, MTCYBP21, IGF2BP2, YWHAQ, ACLY, GOLGA6L4, PRRC2C, CBX1, RNF138, ZFP90, ZNF43, UBTD2, TTC3, EWSR1, DDX3X,
HMGB3, SPRY3, PCNT, GJC1, MYH10, GPATCH1, SUZ12, FBXO11, DHX33, HMGCS1, CCDC93, PCBP2, MEX3C, TAB3, SYNRG, CTD-2224J9.8, NASP, DNMT3B, CTPS2, ZNF266, PLAGL2, AC074141.3, MTMR4, MORC3, NUSAP1,
KIAA0753, ERI2, MSL1, SRSF10, KANSL1, ILF3, SPAG9, TICRR, MYSM1, PSME4, SLC7A3, RP11-115N12.1, ZNF83, BTG3, MGME1, ZNF81, ZCCHC18, ZNF8-ERVK3-1, PTPN12, HNRNPD, CTD-2542C24.3, ZNF616, STX16-NPEPL1, ZNF567, CREBBP,
ZNF221, MBTD1, PANK2, DDX42, RBFOX2, ZNF98, H2BW2, ZNF431, ZNF528, AC141586.5, RP1-290F12.3, TYMS, TRMT6, ZNF134, ST8SIA2, TRAPPC13P1, ZFP28, ZFP91, ZSWIM6, STX16, FIGN, GTF2A1, ZNF8, FERP1, ZNF257
